# CNGA3

Organism: Homo sapiens
Source: Harmonizome dataset Pathway Commons Protein-Protein Interactions
Set type: interacting protein
Association: protein-protein associations from low-throughput or high-throughput protein-protein interaction data
Measurement: association by data aggregation

cyclic nucleotide gated channel alpha 3. This gene encodes a member of the cyclic nucleotide-gated cation channel protein family which is required for normal vision and olfactory signal transduction. Mutations in this gene are associated with achromatopsia (rod monochromacy) and color blindness. Two alternatively spliced transcripts encoding different isoforms have been described. [provided by RefSeq, Jul 2008] (NCBI Entrez Gene Database, 1261)

Genes (129):
ATP5F1A UBA52 WDR77 YWHAQ ARR3 GSN NOLC1 PRKCB POLR1C POTEKP TUBB YWHAH PDE6C ATR SDC3 MAPK1 RAB11FIP5 DHRS2 PKM PTCH2 HSP90AA1 ANXA2 NFATC2 RAB1A THRAP3
HNRNPM RASGRP2 PDE6H DGKG CAMK2A SPHK1 NOP10 NUCLEOLIN VIM PPM1B LRP4 ROCK1 SPTAN1 ACTA1 POLR1E CALD1 RPS17 PPM1A ARRB2 ACTBL2 ARRB1 SCYL2 CSNK1A1 TMPO CPA1
SNRPD1 TUBA1C ZRANB2 YWHAE NPM1 H2BC17 YWHAZ PRKCG PPP3CB TUBA4A ACTB YWHAG MYH9 RBM10 H1-2 HNRNPK MYH1 P4HB DNM1 HSPA9 CLTA CALM1 MAPK3 YBX1 FLNA
POLR1A PRKCA GNAT2 KIF26A SF3B2 YES1 RANBP9 CLTC HSPA5 UBB EIF4B SRRM2 RPL22 ALYREF TUBA3C LIMA1 MYL12B FKBP1A HNRNPA3 PTK2B AP3D1 ATP5F1B H2AC21 H3-3A PTK2
FASN DGKZ LRP1B NFATC3 SAG TPM4 MAP1B APLP1 PRKCD H4C6 STK38 PRMT5 EEF1A2 NOS3 TCOF1 YWHAB CKAP4 POLR1G BCLAF1 RPS3A DKC1 DGKE PFKFB3 TUBB2A RGS3
MPRIP CSN2 HSPA8 IGF2BP2

Link: http://www.ncbi.nlm.nih.gov/gene/1261
